Relations of Homo sapiens SPEG in MSigDB transcription factor motif sets, through Pathway Commons

SPEG has its expression controlled by AHR; AR; ATF3; EGR1; EGR2; EGR3; ELF2; ETS2; GATA2; GCM1; ITGAL; LMO2; MAFG; MAZ; MYOD1; NFE2; NFE2L1; NHLH1; NKX2-1; PAX4; REPIN1; TCF3; TEAD1; TFCP2; ZEB1.